# Cornelia de Lange syndrome 3

Organism: Mus musculus
Source: Rat Genome Database disease ontology annotations
Evidence codes: IAGP association of genotype and phenotype; ISO sequence orthology

A Cornelia de Lange syndrome that has material basis in heterozygous mutation in the SMC3 gene on chromosome 10q25.2.

Genes annotated directly (1):
- Smc3 (structural maintenance of chromosomes 3): IAGP from MouseDO; ISO from OMIM; ISO from ClinVar PMID:17273969

Identifier: DOID:0080507
Synonyms: CDLS3; Cornelia De Lange syndrome 3 with or without midline brain defects; SMC3-RELATED CONDITION
Parent terms: is a autosomal dominant disease; is a Cornelia de Lange syndrome
